# FOXP1 (forkhead box P1) (part 6 of 8)

Organism: Homo sapiens
Source: GTRD 20.06
Method: at least one ChIP-seq meta-cluster of the factor in the promoter, -1000 to +100 bp from the transcription start site

Bound genes, continued:
MAGT1, MAHAC, MAIP1, MAJIN, MAK, MAK16, MALAT1, MALSU1, MALT1, MALT1-AS1, MAMDC2, MAML1, MAML2, MAML3, MAMLD1, MAN1A1, MAN1A2, MAN1B1, MAN1B1-DT, MAN1C1, MAN2A1, MAN2A2, MAN2B1, MAN2B2, MAN2C1,
MANBAL, MANCR, MANEA, MANEAL, MANEALP1, MANF, MANSC1, MAOA, MAOB, MAP1A, MAP1B, MAP1LC3A, MAP1LC3B, MAP1LC3B2, MAP1LC3C, MAP1S, MAP2, MAP2K1, MAP2K2, MAP2K3, MAP2K4, MAP2K5, MAP2K5-DT, MAP2K6, MAP2K7,
MAP3K1, MAP3K10, MAP3K11, MAP3K12, MAP3K13, MAP3K14, MAP3K15, MAP3K2, MAP3K2-DT, MAP3K20, MAP3K21, MAP3K3, MAP3K4, MAP3K4-AS1, MAP3K5, MAP3K6, MAP3K7, MAP3K7CL, MAP3K8, MAP3K9, MAP3K9-DT, MAP4, MAP4K1, MAP4K2, MAP4K3,
MAP4K3-DT, MAP4K4, MAP4K5, MAP6, MAP6D1, MAP7, MAP7-AS1, MAP7D1, MAP7D3, MAPDA, MAPK1, MAPK10, MAPK11, MAPK12, MAPK14, MAPK1IP1L, MAPK3, MAPK6, MAPK6-DT, MAPK7, MAPK8, MAPK8IP1, MAPK8IP2, MAPK8IP3, MAPK8IP3-AS1,
MAPK9, MAPKAP1, MAPKAPK2, MAPKAPK3, MAPKAPK5, MAPKAPK5-AS1, MAPKBP1, MAPRE2, MAPRE3, MAPT, MARCHF1, MARCHF10, MARCHF11, MARCHF2, MARCHF3, MARCHF4, MARCHF5, MARCHF6, MARCHF6-DT, MARCHF7, MARCHF8, MARCHF9, MARCKS, MARCOL, MARF1,
MARK1, MARK2, MARK2P4, MARK2P5, MARK3, MARK4, MARS1, MARS2, MARVELD2, MARVELD3, MASCRNA, MASP1, MAST1, MAST2, MAST3, MAST4, MASTL, MAT1A, MAT2A, MAT2B, MATCAP1, MATCAP2, MATK, MATN1, MATN1-AS1,
MATN2, MATR3, MAU2, MAVS, MAX, MAZ, MB, MBD1, MBD2, MBD3, MBD3L1, MBD4, MBD5, MBD6, MBIP, MBL2, MBLAC1, MBLAC2, MBNL1, MBNL1-AS1, MBNL2, MBNL3, MBOAT1, MBOAT2, MBOAT4,
MBOAT7, MBP, MBTD1, MBTPS1, MBTPS2, MC3R, MC5R, MCAM, MCAT, MCC, MCCC1, MCCC2, MCEE, MCF2L, MCF2L2, MCFD2, MCIDAS, MCL1, MCM10, MCM2, MCM3, MCM3AP, MCM3AP-AS1, MCM4, MCM5,
MCM6, MCM7, MCM8, MCM8-AS1, MCM9, MCMBP, MCOLN1, MCOLN2, MCPH1, MCPH1-DT, MCRIP1, MCRIP2, MCRS1, MCTP1, MCTP2, MCTS1, MCTS2, MCU, MCUB, MCUR1, MDC1, MDFIC, MDGA1, MDGA2, MDH1,
MDH1B, MDH2, MDK, MDM2, MDM4, MDN1, MDP1, MDS2, ME1, ME2, MEA1, MEAF6, MEAK7, MECOM, MECP2, MECR, MED1, MED10, MED11, MED12, MED12L, MED13, MED13L, MED14, MED15,
MED16, MED17, MED18, MED19, MED20, MED21, MED23, MED24, MED25, MED26, MED27, MED28, MED28-DT, MED29, MED30, MED31, MED4, MED4-AS1, MED6, MED7, MED8, MED9, MEF2A, MEF2C, MEF2C-AS1,
MEF2C-AS2, MEF2D, MEGF11, MEGF8, MEGF9, MEI1, MEIG1, MEIS1, MEIS2, MELK, MELTF, MELTF-AS1, MEMO1, MEMO1P4, MEN1, MEOX1, MEP1A, MEPCE, MERTK, MESD, MEST, MESTIT1, MET, METAP1, METAP1D,
METAP2, Metazoa_SRP, METRN, METTL1, METTL13, METTL14, METTL14-DT, METTL15, METTL16, METTL17, METTL18, METTL21A, METTL22, METTL23, METTL24, METTL25, METTL25B, METTL26, METTL27, METTL2A, METTL2B, METTL3, METTL4, METTL5, METTL5P3,
METTL6, METTL8, METTL9, MEX3A, MEX3B, MEX3C, MEX3D, MFAP1, MFAP3, MFF, MFF-DT, MFGE8, MFHAS1, MFN1, MFN2, MFNG, MFSD1, MFSD11, MFSD12, MFSD2A, MFSD2B, MFSD6, MFSD8, MGA, MGAT1,
MGAT2, MGAT3, MGAT4A, MGAT4B, MGAT4C, MGAT5, MGAT5B, MGC16275, MGLL, MGME1, MGMT, MGP, MGRN1, MGST1, MGST2, MGST3, MHENCR, MIA2, MIA2-AS1, MIA3, MIATNB, MIB1, MIB2, MICA, MICAL1,
MICAL2, MICAL3, MICB, MICOS10, MICOS10-DT, MICOS13, MICU1, MICU2, MICU3, MID1, MID1IP1, MIDEAS, MIDEAS-AS1, MIDN, MIEF1, MIEF2, MIEN1, MIER1, MIER2, MIER3, MIF, MIF4GD, MIF4GD-DT, MIGA1, MIGA2,
MILIP, MILR1, MIMS1, MIMS2, MINCR, MINDY1, MINDY2, MINDY2-DT, MINDY3, MINDY4, MINK1, MIOS, MIP, MIPEP, MIPEPP3, MIPOL1, MIR100HG, MIR101-2, MIR103A2, MIR103B1, MIR105-1, MIR106AHG, MIR106B, MIR1207, MIR1228,
MIR1238, MIR1245B, MIR1249, MIR1266, MIR1273C, MIR1275, MIR1279, MIR128-2, MIR1282, MIR1284, MIR1289-1, MIR1291, MIR1302-3, MIR1302-4, MIR1302-5, MIR1302-8, MIR132, MIR1322, MIR135B, MIR138-1, MIR138-2, MIR142HG, MIR148A, MIR148B, MIR150,
MIR152, MIR153-1, MIR1538, MIR155HG, MIR15B, MIR16-2, MIR17HG, MIR181A2, MIR181A2HG, MIR186, MIR191, MIR1915, MIR1915HG, MIR193B, MIR193BHG, MIR194-1, MIR194-2HG, MIR199A1, MIR205HG, MIR210, MIR210HG, MIR2113HG, MIR212, MIR223HG, MIR22HG,
MIR23A, MIR25, MIR26B, MIR27A, MIR300, MIR301A, MIR302CHG, MIR30A, MIR30B, MIR30C1, MIR3124, MIR3131, MIR3137, MIR3142, MIR3142HG, MIR3143, MIR3150BHG, MIR3153, MIR3155A, MIR3160-1, MIR3165, MIR3178, MIR3180-4, MIR3180-5, MIR3181,
MIR3185, MIR3188, MIR3189, MIR3190, MIR31HG, MIR3202-2, MIR320A, MIR339, MIR34AHG, MIR34C, MIR3613, MIR3617, MIR3622B, MIR3646, MIR3649, MIR3651, MIR3659HG, MIR3661, MIR3663, MIR3665, MIR3667HG, MIR3678, MIR3679, MIR3680-1, MIR3680-2,
MIR3681HG, MIR3684, MIR375, MIR378B, MIR378D2HG, MIR378H, MIR381HG, MIR3912, MIR3913-1, MIR3923, MIR3928, MIR3934, MIR3938, MIR3939, MIR3945, MIR3976HG, MIR4254, MIR4258, MIR4259, MIR4262, MIR4276, MIR429, MIR4290, MIR4300HG, MIR4317,
MIR4323, MIR4324, MIR4420, MIR4421, MIR4422HG, MIR4423, MIR4425, MIR4428, MIR4429, MIR4432HG, MIR4434, MIR4435-2HG, MIR4437, MIR4446, MIR4448, MIR4449, MIR4450, MIR4453HG, MIR4456, MIR4458HG, MIR4466, MIR4470, MIR4475, MIR4482, MIR4487,
MIR4491, MIR4492, MIR4498, MIR449C, MIR4500HG, MIR4505, MIR4512, MIR4513, MIR4515, MIR4519, MIR4520-2, MIR4521, MIR4522, MIR4525, MIR4527, MIR4527HG, MIR4530, MIR4536-1, MIR4540, MIR4637, MIR4638, MIR4645, MIR4648, MIR4661, MIR4664,
MIR4665, MIR4672, MIR4673, MIR4674, MIR4676, MIR4703, MIR4708, MIR4710, MIR4713, MIR4716, MIR4726, MIR4727, MIR4729, MIR4733, MIR4733HG, MIR4734, MIR4736, MIR4740, MIR4742, MIR4749, MIR4754, MIR4757, MIR4762, MIR4767, MIR4769,
MIR4787, MIR4791, MIR4795, MIR4797, MIR4999, MIR502, MIR5087, MIR5088, MIR5091, MIR5093, MIR5188, MIR5189, MIR5194, MIR5195, MIR548AA1, MIR548AL, MIR548AN, MIR548AQ, MIR548AT, MIR548AW, MIR548H2, MIR548W, MIR548X2, MIR549A, MIR5571,
MIR558, MIR5581, MIR5582, MIR5588, MIR567, MIR5683, MIR5694, MIR5695, MIR5696, MIR5699, MIR5700, MIR5707, MIR5708, MIR574, MIR5787, MIR579, MIR584, MIR593, MIR599, MIR600HG, MIR6068, MIR6075, MIR6076, MIR608, MIR6081,
MIR6089, MIR6090, MIR615, MIR618, MIR623, MIR634, MIR638, MIR648, MIR6508, MIR6515, MIR655, MIR6728, MIR6745, MIR6747, MIR6759, MIR6767, MIR6774, MIR6781, MIR6783, MIR6790, MIR6797, MIR6798, MIR6802, MIR6811, MIR6813,
MIR6815, MIR6821, MIR6853, MIR6855, MIR6877, MIR6891, MIR7-3, MIR7-3HG, MIR7111, MIR7153, MIR7155, MIR7157, MIR759, MIR760, MIR762HG, MIR7843, MIR7845, MIR7848, MIR7851, MIR7852, MIR7973-1, MIR7974, MIR7977, MIR802, MIR8058,
MIR8059, MIR8074, MIR8089, MIR875, MIR9-1HG, MIR9-3HG, MIR93, MIR933, MIR934, MIR944, MIR99AHG, MIRLET7I, MIRLET7IHG, MIS12, MIS18A, MIS18BP1, MISFA, MISO1, MISP3, MITD1, MITF, MIX23, MIXL1, MKI67, MKKS,
MKLN1, MKLN1-AS, MKNK1, MKNK2, MKRN1, MKRN3, MKS1, MKX, MLEC, MLF2, MLH1, MLH3, MLKL, MLLT1, MLLT10, MLLT11, MLLT3, MLLT6, MLPH, MLST8, MLX, MLXIP, MLXIPL, MMAB, MMACHC,
MMADHC, MMD, MME, MMEL1, MMGT1, MMP10, MMP11, MMP13, MMP15, MMP16, MMP20, MMP24OS, MMP25, MMP26, MMP7, MMRN1, MMRN2, MMS19, MMS22L, MMUT, MNAT1, MND1, MNDA, MNMIP1, MNS1,
MNT, MNX1, MOAP1, MOB1A, MOB1B, MOB3A, MOB3B, MOB3C, MOB4, MOCS1, MOCS2, MOCS2-DT, MOCS3, MOGAT2, MOGAT3, MOGS, MOK, MON1A, MON1B, MON2, MON2-AS1, MORC2, MORC3, MORC4, MORF4L1,
MORF4L2, MORN1, MORN2, MORN3, MORN4, MORN5, MOSMO, MOSPD1, MOSPD2, MOSPD3, MOV10, MOV10L1, MPC1, MPC2, MPDU1, MPDU1-AS1, MPDZ, MPEG1, MPG, MPHOSPH10, MPHOSPH6, MPHOSPH8, MPHOSPH9, MPI, MPIG6B,
MPLKIP, MPND, MPP1, MPP2, MPP3, MPP4, MPP7, MPPE1, MPRIP, MPST, MPV17, MPV17L2, MPZ, MPZL1, MPZL2, MPZL3, MR1, MRAP2, MRAS, MRE11, MREG, MRFAP1, MRFAP1L1, MRFAP1L2, MRGBP,
MRGPRG-AS1, MRGPRX10P, MRGPRX3, MRGPRX4, MRLN, MRM1, MRM2, MRM3, MRNIP, MRNIP-DT, MRO, MROCKI, MROH1, MROH5, MROH6, MROH8, MRPL1, MRPL10, MRPL11, MRPL12, MRPL13, MRPL14, MRPL15, MRPL16, MRPL17,
MRPL18, MRPL19, MRPL2, MRPL20, MRPL20-AS1, MRPL21, MRPL22, MRPL24, MRPL27, MRPL28, MRPL2P1, MRPL3, MRPL30, MRPL32, MRPL33, MRPL34, MRPL35, MRPL36, MRPL37, MRPL38, MRPL39, MRPL4, MRPL40, MRPL41, MRPL42,
MRPL43, MRPL44, MRPL45, MRPL46, MRPL47, MRPL48, MRPL49, MRPL50, MRPL51, MRPL52, MRPL53, MRPL53P1, MRPL54, MRPL55, MRPL57, MRPL57P6, MRPL58, MRPL9, MRPS10, MRPS11, MRPS12, MRPS14, MRPS15, MRPS16, MRPS17,
MRPS18A, MRPS18B, MRPS18C, MRPS2, MRPS21, MRPS22, MRPS23, MRPS24, MRPS25, MRPS26, MRPS27, MRPS28, MRPS30, MRPS30-DT, MRPS31, MRPS31P5, MRPS33, MRPS35, MRPS6, MRPS7, MRPS9, MRPS9-AS2, MRRF, MRS2, MRTFA,
MRTFB, MRTO4, MS4A1, MS4A14, MS4A15, MS4A5, MS4A6E, MS4A7, MS4A8, MSANTD2, MSANTD2-AS1, MSANTD3, MSANTD4, MSC, MSC-AS1, MSH2, MSH3, MSH5, MSH5-SAPCD1, MSH6, MSI1, MSI2, MSL1, MSL2, MSL3,
MSMO1, MSMP, MSN, MSR1, MSRA, MSRB1, MSRB2, MST1, MST1L, MST1R, MSTO1, MSX1, MT-CO1, MT-CO2, MT-ND1, MT-ND2, MT-ND4, MT-ND4L, MT-ND5, MT-ND6, MT-RNR1, MT-TA, MT-TC, MT-TD, MT-TE,
MT-TF, MT-TH, MT-TL1, MT-TM, MT-TN, MT-TP, MT-TQ, MT-TR, MT-TT, MT-TY, MT1F, MT1X, MT2A, MTA1, MTA2, MTA3, MTAP, MTARC1, MTARC2, MTBP, MTCH1, MTCH2, MTCL1, MTCL2, MTCL3,
MTCO1P12, MTCO3P12, MTCO3P4, MTCO3P47, MTCP1, MTCYBP18, MTDH, MTERF1, MTERF2, MTERF3, MTERF4, MTF1, MTF2, MTFMT, MTFR1, MTFR1L, MTFR2, MTG1, MTG2, MTHFD1, MTHFD1L, MTHFD2, MTHFD2L, MTHFD2P7, MTHFR,
MTHFS, MTHFSD, MTIF2, MTIF3, MTLN, MTM1, MTMR1, MTMR10, MTMR11, MTMR12, MTMR14, MTMR2, MTMR3, MTMR4, MTMR6, MTMR9, MTMR9LP, MTNAP1, MTND1P11, MTND1P34, MTND1P6, MTND2P28, MTND4P18, MTND4P24, MTND4P33,
MTND4P5, MTND5P10, MTND5P11, MTND5P32, MTND5P42, MTND6P14, MTND6P19, MTND6P5, MTNR1A, MTO1, MTOR, MTPAP, MTPN, MTR, MTRES1, MTREX, MTRF1, MTRF1L, MTRFR, MTRNR2L2, MTRR, MTSS1, MTSS2, MTTP, MTURN,
MTUS1, MTUS1-DT, MTUS2, MTX1, MTX2, MTX3, MUC1, MUC12-AS1, MUC13, MUC15, MUC20, MUC6, MUCL1, MUL1, MUS81, MUSK, MUTYH, MVB12A, MVB12B, MVD, MVK, MVP, MX1, MX2, MXD1,
MXD3, MXD4, MXI1, MXRA7, MXRA8, MYADM, MYADML2, MYB, MYBBP1A, MYBL1, MYBL2, MYBPC1, MYBPC2, MYBPHL, MYC, MYCBP, MYCBP2, MYCBP2-AS1, MYCBPAP, MYCL, MYCN, MYCNOS, MYD88, MYDGF, MYEF2,
MYEOV, MYG1, MYH10, MYH15, MYH2, MYH7B, MYH9, MYH9-DT, MYL11, MYL12-AS1, MYL12A, MYL12B, MYL4, MYL5, MYL6, MYL6B, MYL6B-AS1, MYLIP, MYLK, MYLK3, MYNN, MYO10, MYO15A, MYO15B, MYO18A,
MYO18B, MYO19, MYO1A, MYO1B, MYO1B-AS1, MYO1C, MYO1D, MYO1D-DT, MYO1E, MYO1G, MYO3A, MYO3B-AS1, MYO5A, MYO5B, MYO5C, MYO6, MYO7A, MYO7B, MYO9A, MYO9B, MYOF, MYOM1, MYOM2, MYOM3, MYORG,
MYPN, MYPOP, MYRF, MYRFL, MYRIP, MYSM1, MYT1L, MZB1, MZF1, MZT1, MZT2A, MZT2B, N4BP1, N4BP2, N4BP2L1, N4BP2L2, N4BP3, NAA10, NAA15, NAA16, NAA20, NAA25, NAA30, NAA35, NAA38,
NAA40, NAA50, NAA50P2, NAA60, NAA80, NAAA, NAALAD2, NAALADL2, NAB1, NAB2, NABP1, NABP2, NACA, NACA4P, NACAD, NACAP8, NACC1, NACC2, NADK, NADK2, NADSYN1, NAE1, NAF1, NAGA, NAGK,
NAGLU, NAGPA, NAGPA-AS1, NAIF1, NALT1, NAMPT, NAMPT-AS1, NAMPTP2, NANOGP8, NANOS1, NANP, NANS, NAP1L1, NAP1L2, NAP1L4, NAP1L4P3, NAP1L5P1, NAPA, NAPB, NAPEPLD, NAPG, NAPRT, NAPSA, NAPSB, NARF,
NARF-AS2, NARS1, NARS2, NASP, NAT1, NAT10, NAT16, NAT8, NAT9, NATD1, NAV1, NAV2, NAV3, NAXD, NAXD-AS1, NAXE, NBAS, NBDY, NBEA, NBEAL1, NBEAL2, NBN, NBPF1, NBPF11, NBPF12,
NBPF14, NBPF15, NBPF19, NBPF25P, NBPF26, NBPF3, NBPF9, NBR1, NBR2, NCALD, NCAM1, NCAM1-AS2, NCAM2, NCAPD2, NCAPD2P1, NCAPD3, NCAPG, NCAPG2, NCAPH, NCAPH2, NCBP1, NCBP2, NCBP2-AS1, NCBP2AS2, NCBP2L,
NCBP3, NCDN, NCEH1, NCF2, NCF4, NCK1, NCK1-DT, NCK2, NCKAP1, NCKAP1L, NCKAP5L, NCKIPSD, NCLN, NCMAP, NCOA1, NCOA2, NCOA3, NCOA4, NCOA5, NCOA6, NCOA7, NCOA7-AS1, NCOR1, NCOR2, NCR3,
NCR3LG1, NCSTN, NDC1, NDC80, NDE1, NDEL1, NDFIP1, NDFIP2, NDFIP2-AS1, NDN, NDOR1, NDP-AS1, NDRG1, NDRG2, NDRG3, NDRG4, NDST1, NDST2, NDST3, NDUFA10, NDUFA11, NDUFA12, NDUFA13, NDUFA2, NDUFA3,
NDUFA5, NDUFA6, NDUFA6-DT, NDUFA7, NDUFA8, NDUFA9, NDUFAB1, NDUFAF1, NDUFAF2, NDUFAF2P1, NDUFAF3, NDUFAF4, NDUFAF5, NDUFAF6, NDUFAF7, NDUFAF8, NDUFB1, NDUFB10, NDUFB11, NDUFB2, NDUFB2-AS1, NDUFB3, NDUFB4, NDUFB5, NDUFB6,
NDUFB7, NDUFB8, NDUFB9, NDUFC1, NDUFC2, NDUFC2-KCTD14, NDUFS1, NDUFS2, NDUFS3, NDUFS4, NDUFS5, NDUFS6, NDUFS7, NDUFS8, NDUFV1, NDUFV1-DT, NDUFV2, NDUFV2-AS1, NDUFV3, NEAT1, NEB, NEBL, NECAB2, NECAB3, NECAP1,
NECAP2, NECTIN1, NECTIN2, NEDD1, NEDD4, NEDD4L, NEDD8, NEDD8-MDP1, NEDD9, NEFL, NEFM, NEGR1, NEIL1, NEIL2, NEIL3, NEK1, NEK10, NEK11, NEK2, NEK2-DT, NEK3, NEK4, NEK5, NEK6, NEK7,
NEK8, NEK9, NELFA, NELFB, NELFCD, NELFE, NELL1, NELL2, NEMF, NEMP1, NEMP2, NEMP2-DT, NENF, NEO1, NEPRO-AS1, NES, NET1, NETO1, NETO2, NEU1, NEU3, NEU4, NEURL1-AS1, NEURL2, NEURL3,
NEURL4, NEUROD4, NEUROG1, NEUROG2, NEUROG2-AS1, NEUROG3, NEXN, NF1, NF2, NFAM1, NFASC, NFAT5, NFATC1, NFATC2, NFATC2IP, NFATC2IP-AS1, NFATC3, NFATC4, NFE2, NFE2L1, NFE2L1-DT, NFE2L2, NFE2L3, NFIA, NFIB,
NFIB-AS1, NFIC, NFIL3, NFIX, NFKB1, NFKB2, NFKBIA, NFKBIB, NFKBID, NFKBIE, NFKBIL1, NFKBIZ, NFRKB, NFS1, NFU1, NFX1, NFXL1, NFYA, NFYB, NFYC, NGDN, NGEF, NGFR, NGLY1, NGRN,
NHEJ1, NHERF1, NHERF2, NHLRC1, NHLRC2, NHLRC3, NHP2, NHS, NHSL1, NIBAN1, NIBAN2, NIBAN3, NID1, NIF3L1, NIFK, NIFK-AS1, NIN, NINJ1, NINJ2, NINJ2-AS1, NINL, NIP7, NIPA1, NIPA2, NIPAL1,
NIPAL2, NIPAL3, NIPAL4, NIPBL, NIPSNAP1, NIPSNAP2, NIPSNAP3A, NIPSNAP3B, NISCH, NIT1, NIT2, NKAIN1, NKAIN4, NKAP, NKAPD1, NKAPP1, NKD1, NKD2, NKILA, NKIRAS1, NKIRAS2, NKPD1, NKRF, NKTR, NKX2-1,
NKX3-2, NKX6-3, NLE1, NLGN1, NLGN1-AS1, NLGN2, NLK, NLN, NLRC4, NLRC5, NLRP1, NLRP10, NLRP12, NLRP14, NLRP4, NLRX1, NMBR, NMD3, NME1, NME1-NME2, NME2, NME3, NME4, NME6, NME7,
NME9, NMNAT1, NMRAL1, NMRK1, NMT1, NMT2, NMU, NMUR1, NNMT, NNT, NOA1, NOAZFP, NOB1, NOC2L, NOC3L, NOC4L, NOCT, NOD1, NOL10, NOL11, NOL12, NOL3, NOL4, NOL4L, NOL6,
NOL7, NOL8, NOL9, NOLC1, NOM1, NOMO1, NOMO3, NOP10, NOP14, NOP16, NOP2, NOP53, NOP56, NOP58, NOP9, NOPCHAP1, NORAD, NOS1, NOS1AP, NOS3, NOSIP, NOSTRIN, NOTCH1, NOTCH2, NOTCH2NLA,
NOTCH2P1, NOTCH4, NOTUM, NOVA2, NOX4, NOX5, NOXA1, NOXO1, NPAS1, NPAT, NPC1, NPC1L1, NPC2, NPDC1, NPEPPS, NPEPPSP1, NPHP1, NPHP3, NPHP3-ACAD11, NPHP3-AS1, NPHP4, NPHS1, NPIPB2, NPL, NPLOC4,
NPM1, NPM1P39, NPM3, NPPA, NPPA-AS1, NPPB, NPPC, NPR1, NPRL2, NPRL3, NPSR1-AS1, NPTN, NPTX1, NPTXR, NPW, NPY1R, NPY6R, NQO1, NQO1-AS1, NQO1-DT, NQO2, NQO2-AS1, NR0B2, NR1D1, NR1D2,
NR1H2, NR1H3, NR1I2, NR2C1, NR2C2, NR2C2AP, NR2E1, NR2F1, NR2F1-AS1, NR2F2, NR2F2-AS1, NR2F6, NR3C1, NR3C2, NR4A1, NR4A2, NR4A3, NR5A2, NR6A1, NRAD1, NRARP, NRAS, NRAV, NRBF2, NRBP1,
NRBP2, NRCAM, NRDC, NRDE2, NREP, NRF1, NRG1, NRG2, NRG3, NRG4, NRGN, NRIP1, NRIP2, NRIP3, NRL, NRM, NRN1, NRN1L, NRP1, NRP2, NRROS, NRSN2, NRSN2-AS1, NRTN, NRXN1,
NRXN2, NRXN3, NSA2, NSD1, NSD2, NSD3, NSDHL, NSFL1C, NSG2, NSL1, NSMAF, NSMCE1, NSMCE1-DT, NSMCE2, NSMCE3, NSMCE4A, NSMF, NSRP1, NSUN2, NSUN3, NSUN4, NSUN5, NSUN6, NSUN7, NT5C,
NT5C2, NT5C3A, NT5DC1, NT5DC2, NT5DC3, NT5M, NTAN1, NTAQ1, NTF3, NTHL1, NTMT1, NTNG1, NTNG2, NTPCR, NTRK1, NTRK2, NTRK3, NTS, NUAK2, NUB1, NUBP1, NUBP2, NUBPL, NUCB1, NUCB1-AS1,
NUCB2, NUCKS1, NUCLEOLIN, NUDC, NUDCD1, NUDCD2, NUDCD3, NUDT1, NUDT13, NUDT14, NUDT15, NUDT16, NUDT16-DT, NUDT16L1, NUDT16L2P, NUDT17, NUDT18, NUDT19, NUDT19P5, NUDT2, NUDT21, NUDT22, NUDT3, NUDT4, NUDT5,
NUDT6, NUDT7, NUDT8, NUDT9, NUF2, NUFIP1, NUFIP2, NUGGC, NUMA1, NUMBL, NUP107, NUP133, NUP153, NUP155, NUP160, NUP188, NUP205, NUP210, NUP210L, NUP214, NUP35, NUP37, NUP42, NUP43, NUP50,
NUP50-DT, NUP54, NUP58, NUP62, NUP62CL, NUP85, NUP88, NUP93, NUP93-DT, NUP98, NUPR1, NUS1, NUSAP1, NUTF2, NUTM1, NUTM2A-AS1, NUTM2B-AS1, NVL, NWD1, NWD2, NXF1, NXN, NXNL2, NXPE1, NXPE2,
NXPE3, NXPH1, NXPH3, NXT1, NXT2, NYAP1, NYNRIN, OAF, OARD1, OAS1, OAS2, OASL, OAT, OAZ1, OAZ2, OAZ3, OBI1, OBI1-AS1, OBSCN-AS1, OBSL1, OCEL1, OCIAD1, OCIAD1-AS1, OCIAD2, OCLN,
OCRL, ODAD1, ODAD3, ODAD4, ODC1, ODF2, ODF2-AS1, ODF2L, ODR4, OFD1, OGA, OGDH, OGDHL, OGFOD1, OGFOD2, OGFOD3, OGFR, OGFR-AS1, OGFRL1, OGG1, OGN, OGT, OIP5, OIP5-AS1, OLA1,
OLFM1, OLFM2, OLFM3, OLFML2A, OLFML2B, OLFML3, OLIG2, OLMALINC, OLR1, OMA1, ONECUT1, ONECUT2, OPA1, OPA3, OPCML, OPLAH, OPN3, OPN4, OPRK1, OPRL1, OPRM1, OPTN, OR10J2P, OR10J5, OR10K1,
OR10Q1, OR1F2P, OR1R1, OR1X1P, OR1X5P, OR2F1, OR2I1, OR2Z1, OR4C49P, OR4K2, OR4X1, OR51C4P, OR51R1P, OR5AZ1P, OR5BQ1P, OR6B2, OR7A11P, OR7E14P, OR7E47P, OR9Q2, OR9S24P, ORAI1, ORAI2, ORAI3, ORC1,
ORC2, ORC3, ORC4, ORC5, ORC6, ORM1, ORM2, ORMDL1, ORMDL2, ORMDL3, OS9, OSBP, OSBP2, OSBPL10, OSBPL10-AS1, OSBPL11, OSBPL1A, OSBPL3, OSBPL5, OSBPL6, OSBPL7, OSBPL8, OSBPL9, OSCAR, OSCP1,
OSER1, OSER1-DT, OSGEP, OSGEPL1, OSGEPL1-AS1, OSGIN1, OSGIN2, OSM, OSMR, OSR2, OST4, OSTF1, OSTM1, OTOA, OTOF, OTOG, OTOL1, OTOP2, OTOR, OTUB1, OTUB2, OTUD1, OTUD3, OTUD4, OTUD5,
OTUD6B, OTUD6B-AS1, OTUD7A, OTUD7B, OTULIN, OTULIN-DT, OVCA2, OVGP1, OVOL1-AS1, OVOL2, OVOS2P, OXA1L, OXA1L-DT, OXCT1, OXLD1, OXNAD1, OXR1, OXSM, OXSR1, OXTR, P2RX1, P2RX4, P2RX5, P2RX5-TAX1BP3, P2RX6,
P2RX7, P2RY1, P2RY10, P2RY11, P2RY12, P2RY14, P2RY6, P2RY8, P3H1, P3H2, P3H2-AS1, P3H4, P4HA1, P4HA2, P4HA3, P4HB, PA2G4, PAAF1, PABIR1, PABIR2, PABIR3, PABPC1, PABPC1L, PABPC4, PABPC4-AS1,
PABPC4L, PABPN1, PACC1, PACRG, PACRGL, PACS1, PACS2, PACSIN1, PACSIN2, PACSIN3, PADI1, PADI2, PADI4, PAF1, PAFAH1B1, PAFAH1B2, PAFAH1B3, PAFAH2, PAG1, PAGR1, PAH, PAICS, PAICSP2, PAICSP7, PAIP1,
PAIP2, PAIP2B, PAK1, PAK1IP1, PAK2, PAK4, PALB2, PALD1, PALLD, PALM, PALM3, PALMD, PALS1, PALS2, PAM, PAM16, PAMR1, PAN2, PAN3, PANK1, PANK2, PANK3, PANK4, PANO1, PANX1,
PANX2, PAOX, PAPLN, PAPOLA, PAPOLG, PAPPA, PAPSS1, PAQR3, PAQR4, PAQR5, PAQR7, PAQR8, PAQR9, PAQR9-AS1, PARAIL, PARD3, PARD3B, PARD6A, PARD6B, PARD6G-AS1, PARG, PARGP1, PARK7, PARL, PARM1,
PARN, PARP1, PARP10, PARP11, PARP12, PARP14, PARP15, PARP16, PARP2, PARP3, PARP4, PARP6, PARP8, PARP9, PARPBP, PARS2, PART1, PARVB, PARVG, PASK, PATE3, PATJ, PATL1, PATL1-DT, PATL2,
PATZ1, PAWR, PAWRP1, PAX5, PAX6, PAX7, PAXBP1, PAXBP1-AS1, PAXIP1, PAXIP1-DT, PBDC1, PBK, PBLD, PBRM1, PBX1, PBX1-AS1, PBX2, PBX3, PBX4, PBXIP1, PC, PCAT19, PCAT7, PCBD2, PCBP1,
PCBP1-AS1, PCBP2, PCBP2-OT1, PCBP3, PCBP4, PCCA, PCCB, PCDH1, PCDH10, PCDH12, PCDH15, PCDH17, PCDH18, PCDH19, PCDH7, PCDH8, PCDH9, PCDH9-AS1, PCDHA10, PCDHA4, PCDHA8, PCDHB10, PCDHB11, PCDHB12, PCDHB13,
PCDHB14, PCDHB16, PCDHB17P, PCDHB2, PCDHB3, PCDHB7, PCDHB9, PCDHGA1, PCDHGA10, PCDHGA2, PCDHGB3, PCDHGB5, PCDHGB6, PCDHGB7, PCDHGC3, PCED1A, PCED1B, PCED1B-AS1, PCF11, PCGEM1, PCGF1, PCGF2, PCGF3, PCGF3-AS1, PCGF5,
PCGF6, PCHILR, PCID2, PCIF1, PCK1, PCK2, PCLAF, PCLO, PCM1, PCMT1, PCMTD1, PCMTD2, PCNA, PCNP, PCNT, PCNX1, PCNX2, PCNX3, PCNX4, PCNX4-DT, PCP4, PCP4L1, PCSK1, PCSK2, PCSK4,
PCSK5, PCSK6, PCSK6-AS1, PCSK7, PCSK9, PCTP, PCYOX1, PCYOX1L, PCYT1A, PCYT1B, PCYT2, PDAP1, PDCD1, PDCD10, PDCD11, PDCD2, PDCD2L, PDCD4, PDCD5, PDCD6, PDCD6IP, PDCD6IPP1, PDCD6IPP2, PDCD7, PDCL,
PDCL2P2, PDCL3, PDCL3P6, PDE11A, PDE1B, PDE2A, PDE2A-AS1, PDE3B, PDE4A, PDE4B, PDE4C, PDE4D, PDE4D-AS1, PDE4DIP, PDE4DIPP6, PDE5A, PDE6B, PDE6D, PDE7A, PDE7B, PDE7B-AS1, PDE8A, PDE9A, PDF, PDGFA,
PDGFB, PDGFD, PDGFRA, PDGFRB, PDHA1, PDHB, PDHX, PDIA2, PDIA3, PDIA4, PDIA5, PDIA6, PDIK1L, PDK1, PDK2, PDK3, PDK4, PDLIM1, PDLIM2, PDLIM3, PDLIM5, PDLIM7, PDP1, PDP2, PDPK1,
PDPK2P, PDPN, PDPR, PDPR2P, PDRG1, PDS5A, PDS5B, PDSS1, PDSS2, PDXDC1, PDXDC2P-NPIPB14P, PDXK, PDXP, PDXP-DT, PDYN, PDZD2, PDZD7, PDZD8, PDZD9, PDZK1, PDZK1IP1, PDZRN3, PEA15, PEAK1, PEBP1,
PEBP4, PEBP4-AS1, PECAM1, PECR, PEDS1, PEDS1-UBE2V1, PEF1, PEG10, PEG13, PELATON, PELI1, PELI2, PELI3, PELO, PELO-AS1, PELP1, PELP1-DT, PEMT, PEPD, PER1, PER2, PER3, PERP, PES1, PET100,
PET117, PEX1, PEX10, PEX11A, PEX11B, PEX11G, PEX12, PEX13, PEX14, PEX16, PEX19, PEX2, PEX26, PEX3, PEX39, PEX5, PEX5L, PEX6, PF4, PFAS, PFDN1, PFDN2, PFDN4, PFDN4P1, PFDN5,
PFDN6, PFKFB1, PFKFB2, PFKFB3, PFKFB3-AS1, PFKFB4, PFKL, PFKM, PFKP, PFN1, PFN2, PFN4, PFPLP, PGAM1, PGAM1P5, PGAM5, PGAP1, PGAP2, PGAP3, PGAP4, PGAP6, PGBD1, PGBD2, PGBD4, PGBD5,
PGC, PGCKA1, PGD, PGF, PGGT1B, PGK1, PGLS, PGLS-DT, PGM1, PGM2, PGM2L1, PGM3, PGP, PGPEP1, PGRMC2, PGS1, PHACTR1, PHACTR2, PHACTR4, PHAF1, PHAX, PHB1, PHB2, PHC1, PHC2,
PHC3, PHETA1, PHF1, PHF10, PHF11, PHF12, PHF13, PHF14, PHF19, PHF2, PHF20, PHF20L1, PHF21A, PHF21B, PHF23, PHF3, PHF5A, PHF6, PHF7, PHF8, PHIP, PHKA2, PHKB, PHKG2, PHLDA1,
PHLDA2, PHLDA3, PHLDB1, PHLDB2, PHLDB3, PHLPP1, PHLPP2, PHOSPHO1, PHOSPHO2, PHOX2A, PHPT1, PHRF1, PHTF1, PHTF2, PHYH, PHYHD1, PHYHIP, PHYHIPL, PHYKPL, PI16, PI3, PI4K2A, PI4K2B, PI4KA, PI4KB,
PIANP, PIAS1, PIAS2, PIAS3, PIAS4, PIBF1, PICALM, PICK1, PIDD1, PIERCE1, PIERCE2, PIEZO1, PIF1, PIGA, PIGB, PIGBOS1, PIGC, PIGF, PIGG, PIGH, PIGK, PIGL, PIGM, PIGN, PIGO,
PIGP, PIGQ, PIGS, PIGT, PIGU, PIGV, PIGW, PIGX, PIGY, PIGZ, PIH1D1, PIH1D2, PIK3AP1, PIK3C2A, PIK3C2B, PIK3C3, PIK3CA, PIK3CA-DT, PIK3CB, PIK3CD, PIK3CD-AS1, PIK3CD-AS2, PIK3CG, PIK3IP1, PIK3R1,
PIK3R2, PIK3R3, PIK3R4, PIK3R5, PIK3R5-DT, PIKFYVE, PILRA, PIM1, PIM2, PIM3, PIMREG, PIN1-DT, PIN4, PINK1, PINK1-AS, PINX1, PIP4K2A, PIP4K2B, PIP4K2C, PIP4P1, PIP4P2, PIP5K1A, PIP5K1B, PIP5K1C, PIP5KL1,
PIPOX, PIR, PISD, PITHD1, PITPNA, PITPNA-AS1, PITPNB, PITPNC1, PITPNM1, PITPNM2, PITPNM3, PITRM1, PITX1, PITX1-AS1, PITX2, PITX3, PIWIL2, PIWIL4, PJA1, PJA2, PJVK, PKD1, PKD1-AS1, PKD1L1, PKD1L1-AS1,
PKD1L2, PKD1P6, PKD2, PKDCC, PKHD1L1, PKIA-AS1, PKIB, PKIG, PKLR, PKM, PKMYT1, PKN1, PKN2, PKN2-AS1, PKN3, PKNOX1, PKNOX2, PKNOX2-DT, PKP1, PKP2, PKP3, PKP4, PKP4-AS1, PLA2G12A, PLA2G12B,
PLA2G15, PLA2G2A, PLA2G3, PLA2G4A, PLA2G4C, PLA2G4D, PLA2G4E, PLA2G4E-AS1, PLA2G6, PLAA, PLAAT1, PLAAT5, PLAC1, PLAC8, PLAC9, PLAC9P1, PLAG1, PLAGL1, PLAGL2, PLAT, PLAUR, PLBD1, PLBD1-AS1, PLBD2, PLCB3,
PLCB4, PLCD1, PLCD3, PLCG1, PLCG1-AS1, PLCH1, PLCL2, PLCXD1, PLCXD2, PLD1, PLD2, PLD3, PLD4, PLD6, PLEC, PLEK, PLEKHA1, PLEKHA2, PLEKHA3, PLEKHA4, PLEKHA5, PLEKHA6, PLEKHA7, PLEKHA8, PLEKHA8P1,
PLEKHB1, PLEKHB2, PLEKHF1, PLEKHF2, PLEKHG1, PLEKHG2, PLEKHG3, PLEKHG4, PLEKHG4B, PLEKHG5, PLEKHG7, PLEKHH1, PLEKHH2, PLEKHH3, PLEKHJ1, PLEKHM1, PLEKHM1P1, PLEKHM3, PLEKHN1, PLEKHO1, PLEKHO2, PLG, PLGRKT, PLIN2, PLIN3,
PLK1, PLK2, PLK3, PLK4, PLK5, PLLP, PLOD2, PLOD3, PLP1, PLPBP, PLPP1, PLPP4, PLPP5, PLPP6, PLPPR1, PLPPR2, PLRG1, PLS1, PLSCR1, PLSCR2, PLSCR4, PLSCR5, PLSCR5-AS1, PLTP, PLXDC1,
PLXNA2, PLXNA4, PLXNB1, PLXNB2, PLXNB3, PLXNC1, PLXND1, PMAIP1, PMEL, PMEPA1, PMF1, PMF1-BGLAP, PMFBP1, PML, PMM1, PMP22, PMPCA, PMPCB, PMS1, PMS2, PMS2CL, PMS2P1, PMS2P3, PMS2P4, PMVK,
PNISR, PNKD, PNKP, PNLIPRP1, PNLIPRP2, PNMA1, PNMA8A, PNN, PNO1, PNOC, PNP, PNPLA4, PNPLA6, PNPLA7, PNPLA8, PNPT1, PNRC1, PNRC1-DT, PNRC2, POC1A, POC5, PODXL, POFUT1, POFUT2, POFUT3,
POFUT4, POGK, POGLUT1, POGLUT2, POGLUT3, POGZ, POLA1, POLA2, POLB, POLD1, POLD2, POLD3, POLD4, POLDIP2, POLDIP3, POLE, POLE2, POLE3, POLE4, POLG, POLG-DT, POLG2, POLH, POLI, POLK,
POLL, POLM, POLN, POLQ, POLR1A, POLR1B, POLR1C, POLR1E, POLR1F, POLR1G, POLR1H, POLR1HASP, POLR2B, POLR2C, POLR2D, POLR2E, POLR2F, POLR2F-AS1, POLR2G, POLR2H, POLR2I, POLR2J, POLR2J2, POLR2J2-UPK3BL1, POLR2J3-UPK3BL2,
POLR2J4, POLR2K, POLR2M, POLR3A, POLR3B, POLR3C, POLR3D, POLR3E, POLR3F, POLR3G, POLR3GL, POLR3H, POLR3K, POLRMT, POM121, POM121C, POM121L2, POMGNT1, POMGNT2, POMK, POMP, POMT1, POMT2, POMZP3, PON1,
PON2, POP1, POP4, POP5, POP7, POPDC1, POPDC1-AS1, POR, PORCN, POSTN, POT1, POU2AF1, POU2AF2, POU2F1, POU2F2, POU2F3, POU3F1, POU4F1, POU6F1, POU6F2, PP2D1, PPA1, PPA2, PPAN, PPAN-P2RY11,
PPARA, PPARD, PPARGC1A, PPARGC1B, PPAT, PPCDC, PPCS, PPDPF, PPEF1, PPFIA1, PPFIA1P1, PPFIA3, PPFIA4, PPFIBP2, PPHLN1, PPIA, PPIAP68, PPIB, PPIC, PPID, PPIE, PPIF, PPIG, PPIH, PPIL2,
PPIL3, PPIL4, PPIL6, PPIP5K2, PPL, PPM1A, PPM1B, PPM1D, PPM1E, PPM1F, PPM1G, PPM1H, PPM1J, PPM1K, PPM1K-DT, PPM1L, PPM1N, PPME1, PPOX, PPP1CA, PPP1CB, PPP1CC, PPP1R10, PPP1R11, PPP1R12A,
PPP1R12B, PPP1R12C, PPP1R13B, PPP1R13B-DT, PPP1R13L, PPP1R14A, PPP1R14B, PPP1R14B-AS1, PPP1R15A, PPP1R15B, PPP1R16A, PPP1R16B, PPP1R18, PPP1R1B, PPP1R1C, PPP1R2, PPP1R21, PPP1R26, PPP1R35, PPP1R35-AS1, PPP1R36, PPP1R37, PPP1R3B, PPP1R3C, PPP1R3D,
PPP1R3E, PPP1R3F, PPP1R7, PPP1R8, PPP1R9B, PPP2CA, PPP2CB, PPP2R1A, PPP2R1B, PPP2R2A, PPP2R2B, PPP2R2D, PPP2R3B, PPP2R3C, PPP2R5A, PPP2R5B, PPP2R5C, PPP2R5CP, PPP2R5D, PPP2R5E, PPP3CA, PPP3CA-DT, PPP3CB, PPP3CB-AS1, PPP3CC,
PPP3R1, PPP4C, PPP4R1, PPP4R2, PPP4R3A, PPP4R3B, PPP4R3B-DT, PPP4R4, PPP5C, PPP5D1P, PPP6C, PPP6R1, PPP6R2, PPP6R3, PPRC1, PPT1, PPT2, PPT2-EGFL8, PPTC7, PPWD1, PQBP1, PRAC2, PRADC1, PRAF2, PRAG1,
PRAM1, PRAME, PRAME-AS, PRAMENP, PRANCR, PRAP1, PRC1, PRCC, PRCD, PRCP, PRDM1, PRDM10, PRDM10-DT, PRDM11, PRDM15, PRDM16, PRDM2, PRDM4, PRDM8, PRDX1, PRDX2, PRDX3, PRDX4, PRDX5, PRDX6,
PREB, PRECSIT, PRELID1, PRELID2, PRELID3A, PRELID3B, PRELID3BP5, PREP, PREP-AS1, PREPL, PREX1, PREX2, PRH1, PRH1-PRR4, PRH2, PRICKLE1, PRICKLE2, PRICKLE3, PRICKLE4, PRIM1, PRIM2, PRIMPOL, PRKAA1, PRKAB1, PRKAB2,
PRKACA, PRKACB, PRKAG1, PRKAG2, PRKAR1A, PRKAR2A, PRKAR2A-AS1, PRKAR2B, PRKCA, PRKCB, PRKCE, PRKCG, PRKCH, PRKCH-AS1, PRKCI, PRKCQ, PRKCQ-AS1, PRKCSH, PRKCZ, PRKD2, PRKD3, PRKD3-DT, PRKDC, PRKG1, PRKG1-AS1,
PRKN, PRKRA, PRKRIP1, PRKX, PRKY, PRLH, PRLHR, PRLR, PRM3, PRMT1, PRMT2, PRMT2IP, PRMT3, PRMT5, PRMT5-DT, PRMT6, PRMT7, PRMT9, PRNP, PRNT, PRO1804, PROC, PROCA1, PROCR, PRODH2,
PRORP, PRORSD1P, PROS1, PROSER1, PROSER2-AS1, PROSER3, PROX1, PROX1-AS1, PROZ, PRP4K, PRPF18, PRPF19, PRPF3, PRPF31, PRPF38A, PRPF38B, PRPF39, PRPF39-DT, PRPF4, PRPF40A, PRPF40B, PRPF6, PRPF8, PRPH, PRPS1,
PRPS2, PRPSAP1, PRPSAP2, PRR11, PRR12, PRR13, PRR14, PRR14L, PRR15, PRR16, PRR18, PRR3, PRR36, PRR4, PRR5, PRR5-ARHGAP8, PRR5L, PRRC1, PRRC2A, PRRC2B, PRRC2C, PRRG1, PRRG2, PRRT1, PRRT1B
